cGMP biosynthetic process (GO:0006182)
Caenorhabditis elegans, WormEnrichr library GO Biological Process AutoRIF

Set type: genes linked to the term through PubMed papers that mention both

Genes (90):
daf-11 cil-7 tol-1 gcy-27 gcy-8 str-2 crh-1 tax-6 rgs-2 che-13 npr-9 hsf-1 gcy-23 rgs-3 ain-1 hmbx-1 odr-3 Y45F10C.2 ins-1 daf-9 saeg-1 osm-9 daf-7 egl-43 che-11
arr-1 gcy-36 xbx-1 daf-10 cng-3 daf-16 daf-6 unc-3 osm-7 gcy-12 wsp-1 tax-2 acd-1 ins-7 hda-2 cmk-1 hda-4 osm-11 cnb-1 npr-1 dbl-1 kin-2 deg-1 daf-18 pde-5
daf-25 F46C5.9 che-6 ykt-6 daf-2 gcy-33 ncs-1 pde-2 gcy-18 mef-2 tax-4 odr-1 lite-1 daf-28 hif-1 kin-29 nrde-3 gcy-9 daf-12 gcy-35 kcc-3 gpa-3 che-2 gcy-28 lin-12
nsy-7 lin-42 flp-19 gcy-34 grk-2 osm-5 hsp-90 saeg-2 pde-1 egl-4 daf-3 gcy-14 glr-1 unc-43 gcy-31
